ZNF516 (zinc finger protein 516)
Homo sapiens, DoRothEA, low-confidence levels D and E

Confidence scale: A (highest, curated) to E (lowest, predicted from motifs or co-expression)

Confidence E, positive mode of regulation (269):
SRGAP1, CHAC2, BOC, COX10, SFXN3, MAP4K5, PRKCQ, NINL, POFUT2, SLC4A7, RAP1GAP2, MSI2, MCOLN2, TBC1D8, CNTNAP3B, DMGDH, FGF11, MDK, PLEKHA8, STRC, DICER1, PHF1, PPP1CA, TSHZ3, RHBDF1,
ATP11A, PHF8, RICTOR, CFAP45, MECP2, PRRT2, FCHSD1, TLE4, TTLL3, TANC1, PRDM5, ESYT2, SDCBP2, TRPC1, PCNX2, STAT5B, CEP95, SH3BP2, SPATA20, USP49, UBE2L3, PCDHGA5, ATP6V0A1, GCDH, BAZ2A,
RADX, PHF21B, GNL1, AKAP8L, U2AF1, LMBR1L, DCHS1, DVL3, IST1, PSD3, SLC15A4, L3MBTL1, ARHGAP26, PGR, GATAD2B, POU2F1, KDM3A, MED17, PLEKHA5, RBM33, SUN1, VANGL2, ANKRD13A, HPS4, PTPRE,
CYLD, GPR173, GPRASP1, MTA1, SPAG9, DYRK2, LENG8, SCAF4, SFMBT2, IRS1, MEF2A, DGKA, TENT4A, PPFIBP1, MED15, ABI2, CHD2, MAML1, MBOAT1, LRCH4, TICRR, SNX27, MBP, LRCH3, HDAC4,
MOV10, DNM2, PHF12, MTSS2, NRXN2, ZNF608, COL21A1, JARID2, NAV1, TNKS, PXN, ASIC3, SGSH, CEP170, TBL1X, SESTD1, POLR2L, ARHGAP32, ATXN1, TMOD2, MTMR3, TNRC6B, FGD1, ROR2, SLC25A37,
STARD9, WSB1, MYLK3, GPSM1, PBX4, BRWD3, TUB, RORA, PHF21A, CEP57, MBOAT2, SHANK1, TNIK, ZMYM2, BNC2, YPEL2, OPHN1, SFSWAP, BARD1, ZNF483, FGD6, CLN8, MAPK8IP3, RBMS1, NEDD4L,
USP11, UGP2, CYTH1, KDM5B, UBE2V1, ZCCHC2, MATR3, SERPINA10, PARD6G, MTR, ZNF791, STRN3, ZNF445, CLCN5, GXYLT2, C9orf72, DENND2C, BTAF1, CSNK1E, AZIN2, WDFY2, TXNL4A, NUMB, DENND6A, UBAP2L,
ADAM32, TUT4, NHS, CNTNAP3, LRRK1, NXNL2, AJAP1, KANSL3, PCDHGA6, TIMP2, AKAP17A, CHST11, MAFK, SLC6A6, GRK2, GAS6, SLC23A2, NAPB, RGPD5, OVGP1, RNF217, OGT, FNBP1, SEMA4C, CYP27A1,
ULK1, ECHS1, SMAD3, RBFOX2, NBEA, TET2, XRN1, FOXK1, NLGN3, ODF2L, SIK3, HSF2, RIMKLB, SLC35A4, LDB1, PAPLN, ATP5PF, CACNB3, RHOBTB1, INPP5D, PML, GRIPAP1, SETD5, BACH2, DGKH,
CELF1, LEMD2, CIC, MRC2, GBP5, OSBPL2, SAMD4B, CREB5, FAM131A, DCAF5, KMT2A, MIDEAS, DLG4, MSH5, SRRM1, SIPA1L1, KIAA1328, GPATCH2L, CLCN6, SPRY3, GOLGA6L4, GLI3, SORL1, ZC3H6, PTGFRN,
SLC4A5, ADAM19, ZSCAN18, HYCC2, MANBA, CLIP4, ANKRD36, SIPA1L2, SHC2, MCTP2, NBPF9, CFAP69, HNRNPL, CNTROB, PRKD2, EMC3, YPEL4, MXRA8, TMEM126A
